Organism: Danio rerio
Source: FishEnrichr library Anatomy GeneRIF
Set type: genes linked to the term through PubMed papers that mention both

Genes (22):
- pax6a (paired box 6a)
- tlc (secreted frizzled-related protein)
- fgfr1a (fibroblast growth factor receptor 1a)
- dmbx1a (diencephalon/mesencephalon homeobox 1a)
- gsk3ba (glycogen synthase kinase 3 beta, genome duplicate a)
- dmbx1b (diencephalon/mesencephalon homeobox 1b)
- ebf2 (EBF transcription factor 2)
- lhx2b (LIM homeobox 2b)
- gbx1 (gastrulation brain homeobox 1)
- lgr4 (leucine rich repeat containing G protein-coupled receptor 4)
- her11 (hairy-related 11)
- wnt8a (wingless-type MMTV integration site family, member 8a)
- neurog1 (neurogenin 1)
- her5 (hairy-related 5)
- lhx9 (LIM homeobox 9)
- irx7 (iroquois homeobox 7)
- lgr6 (leucine rich repeat containing G protein-coupled receptor 6)
- dtnba (dystrobrevin, beta a)
- dmd (dystrophin)
- mycn (MYCN proto-oncogene, bHLH transcription factor)
- gli1 (GLI family zinc finger 1)
- shha (sonic hedgehog signaling molecule a)

Gene list: midbrain neural plate
